Relations of Homo sapiens MMUT in curated interaction databases, through Pathway Commons

MMUT interacts with ACAD9 (BioGRID) [PMID 32877691]; ACSM5 (BioGRID) [PMID 33961781]; AK4 (BioGRID) [PMID 33961781]; AMACR (BioGRID) [PMID 33961781]; ARHGEF26 (BioGRID) [PMID 26186194]; AUH (BioGRID) [PMID 32877691]; BPHL (BioGRID) [PMID 26186194]; CCDC90B (BioGRID) [PMID 32877691]; CD2AP (BioGRID) [PMID 35831314]; CFH (IntAct/BioGRID) [PMID 28514442]; CNPY3 (BioGRID) [PMID 35831314]; CRYZ (BioGRID) [PMID 33961781]; CS (BioGRID) [PMID 32877691, 34079125]; CSTF3 (BioGRID) [PMID 35831314]; CTBP2 (BioGRID) [PMID 30585266]; CYP1A1 (BioGRID) [PMID 26186194]; DHTKD1 (BioGRID) [PMID 35831314]; FAHD1 (BioGRID) [PMID 33961781]; GRPEL2 (IntAct/BioGRID) [PMID 26186194, 28514442]; HNF4A (BIND) [PMID 14988562]; HSCB (IntAct/BioGRID) [PMID 28380382]; HSPA8 (BioGRID) [PMID 32687490]; HTT (IntAct) [PMID 32814053]; KIF14 (BioGRID) [PMID 31586073]; KLF15 (BioGRID) [PMID 33961781].
MMUT interacts with L3HYPDH (BioGRID) [PMID 26186194]; LRRK2 (IntAct) [PMID 31046837]; MCUR1 (BioGRID) [PMID 32877691]; MDH2 (BioGRID) [PMID 32877691]; METTL17 (BioGRID) [PMID 32877691]; MMAA (IntAct/BioGRID/HPRD) [PMID 16641088, 20876572, 28497574]; MRPL58 (IntAct/BioGRID) [PMID 20186120]; MRPS24 (BioGRID) [PMID 33961781]; MTG2 (BioGRID) [PMID 32877691]; MTIF2 (BioGRID) [PMID 32877691]; NAA50 (BioGRID) [PMID 35831314]; NTRK1 (BioGRID) [PMID 25921289]; OXLD1 (BioGRID) [PMID 26186194]; PCBD1 (IntAct) [PMID 20195357]; PDHA1 (BioGRID) [PMID 34079125]; PDK1 (IntAct/BioGRID) [PMID 29568061]; PEPD (BioGRID) [PMID 35831314]; PTK2 (BioGRID) [PMID 35831314]; RALB (BioGRID) [PMID 35831314]; RIGI (BioGRID) [PMID 32513696]; SF1 (BioGRID) [PMID 35831314]; SLC25A10 (BioGRID) [PMID 33961781]; SMAD4 (BioGRID) [PMID 31932471]; SSBP1 (BioGRID) [PMID 32877691]; THUMPD1 (BioGRID) [PMID 35831314].
MMUT interacts with TMEM184A (IntAct/BioGRID) [PMID 28514442]; TPRKB (BioGRID) [PMID 35831314]; TRIM67 (BioGRID) [PMID 36215168]; YARS2 (BioGRID) [PMID 33961781]; ZRANB1 (BioGRID) [PMID 35944360].
MMUT is in a complex with MMAA (CORUM) [PMID 20876572].